Hematopoietic stem cell, Periodontal ligament
Homo sapiens, CellMarker 2.0

Cell Ontology: CL:0000037
Papers: [Isolation, cultivation and characterisation of stem cells in human periodontal ligament]. Fogorvosi szemle 2008 (PMID 19055131)
Tissue: Periodontal ligament
Condition: normal

Marker genes (1):
- CD34 (CD34 molecule): experiment (PMID 19055131)
